Gene set: thylakoid lumen
Species: Homo sapiens
Database: Harmonizome dataset COMPARTMENTS Text-mining Protein Localization Evidence Scores
Description: The volume enclosed by a thylakoid membrane. (Gene Ontology, GO_0031977)
Set type: cellular component
Association: protein-cellular component associations from automated text-mining of biomedical literature
Measurement: association by text-mining

Genes (53):
- SPX (spexin hormone)
- FKBP2 (FKBP prolyl isomerase 2)
- GPR152 (G protein-coupled receptor 152)
- CLEC3A (C-type lectin domain family 3 member A)
- CLEC2B (C-type lectin domain family 2 member B)
- CLEC10A (C-type lectin domain containing 10A)
- FES (FES proto-oncogene, tyrosine kinase)
- LAP3 (leucine aminopeptidase 3)
- CLPP (caseinolytic mitochondrial matrix peptidase proteolytic subunit)
- CSN2 (casein beta)
- PIN1 (peptidylprolyl cis/trans isomerase, NIMA-interacting 1)
- AIP (AHR interacting HSP90 co-chaperone)
- MIPEP (mitochondrial intermediate peptidase)
- CPEB1 (cytoplasmic polyadenylation element binding protein 1)
- CNDP2 (carnosine dipeptidase 2)
- DECR1 (2,4-dienoyl-CoA reductase 1)
- YME1L1 (YME1 like 1 ATPase)
- VKORC1 (vitamin K epoxide reductase complex subunit 1)
- FKBP9 (FKBP prolyl isomerase 9)
- TXN (thioredoxin)
- GZMK (granzyme K)
- SLC26A6 (solute carrier family 26 member 6)
- FKBP6 (FKBP prolyl isomerase family member 6 (inactive))
- FKBP7 (FKBP prolyl isomerase 7)
- FKBP3 (FKBP prolyl isomerase 3)
- BFSP2 (beaded filament structural protein 2)
- BMPR2 (bone morphogenetic protein receptor type 2)
- FKBP10 (FKBP prolyl isomerase 10)
- SCX (scleraxis bHLH transcription factor)
- PPIG (peptidylprolyl isomerase G)
- FKBP5 (FKBP prolyl isomerase 5)
- SUMF2 (sulfatase modifying factor 2)
- SLC25A20 (solute carrier family 25 member 20)
- NIN (ninein)
- HTRA1 (HtrA serine peptidase 1)
- CHCHD4 (coiled-coil-helix-coiled-coil-helix domain containing 4)
- APEH (acylaminoacyl-peptide hydrolase)
- NME3 (NME/NM23 nucleoside diphosphate kinase 3)
- TAT (tyrosine aminotransferase)
- NME4 (NME/NM23 nucleoside diphosphate kinase 4)
- CYP26A1 (cytochrome P450 family 26 subfamily A member 1)
- PPP1R14A (protein phosphatase 1 regulatory inhibitor subunit 14A)
- FKBP4 (FKBP prolyl isomerase 4)
- GFER (growth factor, augmenter of liver regeneration)
- PCK2 (phosphoenolpyruvate carboxykinase 2, mitochondrial)
- PCK1 (phosphoenolpyruvate carboxykinase 1)
- SOD2 (superoxide dismutase 2)
- COX4I1 (cytochrome c oxidase subunit 4I1)
- SFTPB (surfactant protein B)
- FKBP1A (FKBP prolyl isomerase 1A)
- PPIA (peptidylprolyl isomerase A)
- NME2 (NME/NM23 nucleoside diphosphate kinase 2)
- PRDX5 (peroxiredoxin 5)
